Organism: Homo sapiens
Source: ChEA3 tissue library, innate immunity
Content: genes co-expressed with the factor in samples of this tissue

Co-expressed genes (300):
ZBTB24, PSMD10P1, ZMYM1, RP13-1056D16.2, RP11-737O24.3, RP11-201O14.1, CEACAMP3, FAM27D1, EEF1DP1, ADH1C, CTD-2611O12.6, AC002310.10, PABPC1P12, CTC-352P4.1, PABPC1P6, RP11-1217F2.22, CRYBA1, PABPC1P13, CTD-2350C19.5, CTD-3018O17.5, AC093166.2, RP11-156G14.6, RP11-10F11.3, PABPC1P9, OR4C9P,
UBTFL5, DSG1, RP11-241F15.1, OR1E1, IGHV3-20, PABPC1P8, RP11-314N13.10, FAM218A, AL355480.1, RP11-395P16.1, RP11-93I21.2, BCO1, PLIN1, AC233755.2, ZDHHC23, MTND5P19, NRAP, UBTFL1, IGKV3-11, ACSM1, RPL23AP75, KB-1027C11.4, CFAP100, RP11-822E23.6, CFL1P5,
ZSCAN12, PCNAP3, RP11-674I16.2, LRRC37A11P, RP11-161H23.8, FDPSP8, RBM11, NRIP2, PSMC1P5, XXBAC-B33L19.15, ACSM3, PGBD1, HSPE1P27, MTND5P9, LLNLR-285B5.1, AC009961.5, ADAMTS6, TBC1D29P, SETP10, ARL9, GLYATL1P2, COA1, C12orf42, TLL2, GLRA1,
RP1, DMRT1, AC011330.5, RP11-159F24.2, IGKJ3, OAZ3, RPS3AP44, IGKV3D-11, ZNF136, RPL39P36, IGKJ5, CCDC32, ZNF33B, ARID2, CTD-2616J11.11, CTD-2207O23.12, FBXO5, RP11-61D1.3, DDX6P2, RNPS1P1, RP11-648O15.1, ZNF599, ZNF566, PABPC1L2A, SMIM10,
ABCB1, MARK2P4, ERCC5, CACNA1I, TTC21A, RPSAP76, STX16-NPEPL1, STIM1, RP11-15B24.5, DUX4L45, AC004381.8, ZNF862, IGKJ4, CDAN1, ARHGAP42P5, TRIM61, IGHV3-43, CLDND2, AL132640.1, OR7A17, TENT5C, RP11-371E8.4, CTA-313A17.2, BBIP1, DIPK2B,
ACTL11P, IGHEP2, ENPP7P8, RPL9P3, RMDN1, FAM86C1P, MDH1B, SGO1, RBM15, DUX4L31, GALNTL5, IGHJ4, RGN, GTF2H2C_2, SHQ1, CTD-2192J16.17, C4BPA, MTND5P35, HSD11B1L, CRIPTO, LIPE, RP11-278C7.1, S1PR1, KASH5, TFAP2E,
PLA2G4D, IGKJ1, OFCC1, CNGA1, ZNF408, SUCLG2P4, SUGP1, LYRM2, AGGF1P8, GRAPL, RP11-16E23.4, ALG1L1P, ZFX, RPP40, SYNE2, FAM27E3, GLRA3, ELF3, TGIF2, RBL2, ANKHD1, PXMP2, FBXO7, TBC1D26, BUD13,
ANGPT2, CEACAM5, GEMIN8, HMGB1P3, VPS4B, RPS2P45, AC009060.2, NTRK1, WNT7B, SMCHD1, RPUSD4, AL353662.1, FXYD3, MYPN, AP4M1, CD160, RP11-452D2.2, GALNT15, LDHAL6A, BRD9, GLYATL1, ICA1L, C8orf44, HEATR4, RNLS,
PTCD3, RIPPLY3, ZBTB37, ZNF626, SLC7A13, RP11-34P1.1, TBC1D3B, GALNT7, RP11-729L2.2, EVA1C, TM9SF1, PACRGL, IGKJ2, ST3GAL3, RP11-163E9.1, NBAS, PLEKHG7, FOXI3, NIPBL, AC136289.1, CRYZL1, DYDC1, GS1-124K5.2, SCTR, KIAA0825,
CEP104, RPL18AP15, NUP54, PTAR1, HNF4A, CCDC38, BX004987.1, TMEM183A, RP11-345P4.6, NOL9, SPATA31C1, CHMP1B2P, PAEP, DDX31, SLC38A1, NEK10, NPAS1, AC016712.1, FGD3, DNAH14, SLC35A2, FER1L5, ELP1, SLC2A5, SULT1E1,
IGHM, ZNF549, HMGB1P39, RP11-9J18.1, PREP, RP11-646I6.3, CFL1P2, RP11-104G3.2, ANKAR, ZZZ3, IARS2, BAG4, ZYG11A, MAPDA, RP11-495P10.10, CEP295, PROX2, CATSPER2P1, PPT2, BMS1P17, AC129492.1, UHRF2, PIP4K2C, RP11-694O4.1, EGFEM1P,
TMEM167B, NHLRC2, SLC30A10, SYPL1, RP11-333E13.4, PIGL, RP11-226E21.4, ZMAT1, RPSAP36, NPAP1P2, SIAH3, NOX4, DDX59, SCLT1, IGKV3OR2-268, RP11-551L14.4, NAA35, CTCFL, HCG27, HOXB7, AC241377.1, VRTN, AMER3, SASS6, PAX5

Transcription factor: ELK4 (ETS transcription factor ELK4)
